Organism: Homo sapiens
Source: Gene Ontology annotations
Aspect: molecular function
Evidence codes: IDA direct assay; IEA electronic annotation

Genes annotated directly (1):
- HSD17B14 (hydroxysteroid 17-beta dehydrogenase 14): enables, IDA PMID:38944119; IEA

GO term: D-threo-aldose 1-dehydrogenase activity
Catalysis of the reaction: a D-threo-aldose + NAD+ = a D-threo-aldono-1,5-lactone + NADH.
Identifier: GO:0047834
Parent terms: is a oxidoreductase activity, acting on the CH-OH group of donors, NAD or NADP as acceptor
